Organism: Homo sapiens
Source: Probes & Drugs

Targets (4):
- GABRA1 (gamma-aminobutyric acid type A receptor subunit alpha1): cellular pActivity 6.25
- GABRG2 (gamma-aminobutyric acid type A receptor subunit gamma2): cellular pActivity 6.25
- GABRB2 (gamma-aminobutyric acid type A receptor subunit beta2): cellular pActivity 6.25
- GABRA2 (gamma-aminobutyric acid type A receptor subunit alpha2): cellular pActivity 5.8

Compound: PD093204
